Organism: Rattus norvegicus
Source: miEAA, miRTarBase mature

microRNAs (2):
- rno-miR-29b-3p
- rno-miR-124-3p

microRNA set: Itgb1
